Set: h4 histone acetyltransferase complex
Species: Homo sapiens
Database: Harmonizome dataset GO Cellular Component Annotations 2015
Description: A protein complex which is capable of H4 histone acetyltransferase activity. (Gene Ontology, GO_1902562)
Link: http://amigo.geneontology.org/amigo/term/GO:1902562
Set type: cellular component

Genes (16):
ACTB, ACTL6A, BRD8, DMAP1, EP400, EPC1, EPC2, ING3, KAT5, MEAF6, MORF4L1, MRGBP, RUVBL1, RUVBL2, TRRAP, YEATS4
